Organism: Macaca mulatta
Source: Gene Ontology annotations
Aspect: biological process
Evidence codes: IBA biological aspect of ancestor; IEA electronic annotation

Genes annotated directly (6):
- GEMIN7 (gem nuclear organelle associated protein 7): involved in, IBA
- SNRPD1 (small nuclear ribonucleoprotein D1 polypeptide): involved in, IEA; IBA
- LOC708538 (survival motor neuron protein pseudogene): involved in, IBA
- CLNS1A (chloride nucleotide-sensitive channel 1A): involved in, IEA; IBA
- SMN1 (survival of motor neuron 1, telomeric): involved in, IBA
- SNRPD3 (small nuclear ribonucleoprotein D3 polypeptide): involved in, IEA; IBA

Genes annotated directly: involved in, IEA (8):
PRMT5, PRMT7, PRP4K, SART3, SNRPB, SNRPC, SNRPG, TSSC4

Genes annotated directly: involved in, IBA; IEA (9):
SNRPE, STRAP, GEMIN6, GEMIN5, GEMIN2, GEMIN8, GEMIN4, SNRPD2, DDX20

Further genes annotated to more specific terms (7):
- LOC719351
- CD2BP2 (CD2 cytoplasmic tail binding protein 2)
- PRPF31 (pre-mRNA processing factor 31)
- USP4 (ubiquitin specific peptidase 4)
- PRPF3 (pre-mRNA processing factor 3)
- PRPF8 (pre-mRNA processing factor 8)
- PRPF19 (pre-mRNA processing factor 19)

GO term: spliceosomal snRNP assembly
The aggregation, arrangement and bonding together of one or more snRNA and multiple protein components to form a ribonucleoprotein complex that is involved in formation of the spliceosome.
Identifier: GO:0000387
Parent terms: is a protein-RNA complex assembly; part of mRNA splicing, via spliceosome
Child terms with annotated genes: spliceosomal tri-snRNP complex assembly (10)
